microRNA set: GO0001503 ossification
Species: Mus musculus
Database: miEAA, miRWalk GO mature

microRNAs (46):
- mmu-miR-758-3p
- mmu-miR-455-3p
- mmu-miR-20a-5p
- mmu-miR-149-5p
- mmu-miR-34b-5p
- mmu-miR-106b-5p
- mmu-miR-16-5p
- mmu-miR-362-5p
- mmu-miR-140-5p
- mmu-miR-200a-3p
- mmu-miR-141-3p
- mmu-miR-134-5p
- mmu-miR-301b-3p
- mmu-miR-125b-5p
- mmu-miR-24-3p
- mmu-miR-324-3p
- mmu-miR-30e-5p
- mmu-miR-124-3p
- mmu-miR-34a-5p
- mmu-miR-93-5p
- mmu-miR-449a-5p
- mmu-miR-17-5p
- mmu-miR-326-3p
- mmu-miR-497a-5p
- mmu-miR-143-3p
- mmu-miR-466h-5p
- mmu-miR-210-3p
- mmu-miR-324-5p
- mmu-miR-19b-3p
- mmu-miR-503-5p
- mmu-miR-101b-3p
- mmu-miR-181a-5p
- mmu-miR-7b-5p
- mmu-miR-541-5p
- mmu-miR-15a-5p
- mmu-miR-9-5p
- mmu-miR-297a-5p
- mmu-miR-425-5p
- mmu-miR-146a-5p
- mmu-miR-190a-5p
- mmu-miR-195a-5p
- mmu-miR-340-5p
- mmu-miR-181a-1-3p
- mmu-let-7b-5p
- mmu-miR-122-5p
- mmu-miR-34c-5p
